PMC10363146-41598 2023 38681 MOESM1 ESM.pdf-507-ETV3L ETV3L
Homo sapiens, Enrichr library Rummagene transcription factors

Study: PMC10363146
Set type: gene sets mined from supplementary tables of open-access papers
Resource: https://rummagene.com/

Genes (25):
- TSPAN14 (tetraspanin 14)
- ADGRF5 (adhesion G protein-coupled receptor F5)
- STBD1 (starch binding domain 1)
- USO1 (USO1 vesicle transport factor)
- LHX1 (LIM homeobox 1)
- SENP2 (SUMO specific peptidase 2)
- ADORA2B (adenosine A2b receptor)
- RNF168 (ring finger protein 168)
- QPCTL (glutaminyl-peptide cyclotransferase like)
- ZNHIT6 (zinc finger HIT-type containing 6)
- NID1 (nidogen 1)
- WNK1 (WNK lysine deficient protein kinase 1)
- TBC1D8B (TBC1 domain family member 8B)
- ICMT (isoprenylcysteine carboxyl methyltransferase)
- CHRM4 (cholinergic receptor muscarinic 4)
- APP (amyloid beta precursor protein)
- ATF6 (activating transcription factor 6)
- TUSC3 (tumor suppressor candidate 3)
- GCC2 (GRIP and coiled-coil domain containing 2)
- TPRG1L (tumor protein p63 regulated 1 like)
- KCNK1 (potassium two pore domain channel subfamily K member 1)
- ZNF429 (zinc finger protein 429)
- SERINC5 (serine incorporator 5)
- UBXN2A (UBX domain protein 2A)
- NKX3-2 (NK3 homeobox 2)
